Organism: Mus musculus (genes given as human orthologs)
Source: Harmonizome dataset ChEA Transcription Factor Binding Site Profiles
Set type: transcription factor binding site profile
Association: gene-transcription factor binding site profile associations from low-throughput or high-throughput transcription factor functional studies
Measurement: association by data aggregation

Genes (1884):
PCIF1, DNTTIP1, GFM1, HCFC1R1, PDSS1, H4C16, SNRPC, CNNM3, CHMP5, TUSC3, GPR183, RASGRP2, FADS2, AP2M1, ETFRF1, COPA, CLIC1, SNORD43, TMEM184A, MIR182, CDKN1A, DGLUCY, PRPF19, PLK4, ZNF12,
DEDD, TOR1B, EMP1, CMBL, ZBTB41, ALOX12, PIGM, THOC5, IPCEF1, BCL7B, SNX11, TRIM11, TWF2, GP9, QTRT1, KLK8, NAXD, ARPC3, TAL1, GIN1, IRAK3, TMEM164, NOS3, SUGT1, UVSSA,
NUBP2, FAM53C, TMX3, EIF2B5, MGAT4B, SF3B4, SNIP1, GAL3ST4, TCP1, NSL1, RBM25, TARS2, TDP1, CLN5, AP3M1, PHETA2, NAPG, RRAGA, PNKP, SLC9A8, CHD1, WRNIP1, SERPINI1, WBP1L, PUF60,
SLC31A1, CPA6, LYPD4, CFC1, TFIP11, TRMT1L, MMUT, CTC1, PRRT2, DUSP19, MIR762, GPR107, TMED2, TMEM135, ITGA4, USP11, YJU2B, NKIRAS1, AIP, FTL, PHYH, MRPL33, TESPA1, LOC100505767, MDN1,
TIPE2, ZRSR2P1, C8orf58, CSTF1, SPRING1, CALHM2, DCTN5, RIOK2, MYL11, RPS10, SNRPG, PTPN22, CARF, TUBD1, HHEX, ZBTB9, SMCO3, KCTD1, CCR2, RPA2, AURKAIP1, NME7, BCL10, KLRD1, SPIDR,
HCST, NIP7, CIAO3, RPL29, HPS1, TCP11L2, FAM32A, TYW1, TMEM208, COPS8, UQCC2, ARL8B, NUP155, ACOD1, CYTH4, SCAF8, MYNN, CSNK2A1, PSMB10, BFAR, SCAP, RPTOR, PSMG4, ZC3H7A, RIN3,
MAGOH, TOMM6, TPP2, BIN3, ZNF384, ADCK5, DUSP6, CBX3, NDUFS2, GNPAT, SCARNA2, ICAM5, DBI, ITPA, ASCL3, SEC23B, DBP, TMPRSS9, ALOX5AP, SHPRH, PDCD7, HEATR1, ITGAL, APOBEC2, PCMTD2,
AHI1, PTPN7, KLHL22, SRP19, WBP2, IFNE, URGCP, RBPMS2, USP28, ORC1, RNU7-1, RCN2, TAGLN2, RAB11FIP3, SLC25A38, GCNT4, SMIM5, GFM2, PSD4, LRRC45, TMEM129, TCTN2, COPS7B, CLIP2, RPL19,
GMFG, AP2B1, STARD3, SNX30, RCOR1, TTC32, NEURL3, RAB23, BCS1L, IFT88, CMTM7, MLLT11, PPP4R3B, MRPL52, HMG20A, ENTREP3, CCDC32, DNTTIP2, PSMD12, LY6G6F, ICMT, SLC37A4, TTC1, LAPTM5, TNNI3,
ACBD5, PCDHGC4, UBE2D3, FASTKD2, FDXACB1, PCGF1, PUM2, CLEC12B, TSPAN32, KIFC1, NOLC1, LRP8, CCDC181, POMT1, ZRANB2, FAM167B, PDSS2, RPLP1, TMSB4X, QRSL1, STK4, GABPA, ORMDL1, ZFP3, PHF23,
BOLA1, SFT2D2, CASS4, ZNRD2, RIOK3, RPL31, CFLAR, EIF2AK3, XRCC5, SEC24C, DYNC1LI1, EIF4A2, ACOX2, SNUPN, ANKRD24, MMD, PRKAR1A, STXBP2, SELENOS, CAMKK2, MPZ, TAF5, WDR43, PIK3R4, ADGRE5,
STPG4, SMAD5, ATF6B, RXRB, ZWINT, CMTM8, NBN, NAGLU, EBI3, MAP1A, CDCP2, CDCA3, ARL9, ZBTB3, ANKRD13C, RPL27, CDK15, BCL2L13, MRPL28, MAD2L1, BAZ1B, PPM1M, SEC23IP, SNORD73B, SERPINE1,
ATP6V0A1, ZNHIT6, JAGN1, RHOH, TMEM88, NDUFB3, P2RY13, MRPL34, PCNP, NKAP, CDC16, SUGP2, PHC2, CCDC9, CLPP, TSLIG1, CCDC12, H2AC13, MIDN, CEP19, SNORD32A, MEF2D, EPN1, HACD2, CLEC9A,
HERC2, CHPF2, TFAP4, FBXO36, NT5DC3, CCT8, OXR1, SLC35E2A, H4C8, ARID3C, NECTIN2, ERCC5, GALT, GIMAP5, CNR2, BAG6, FXYD5, CALU, S100A6, LY96, CIZ1, PHF12, CSPP1, CUX1, PAIP1,
TAF13, C1D, MRPS18C, GALK2, MAN1B1, LDHA, SNORD15A, ERCC1, POLD4, POLR3B, MORC3, CASP8, PSMA6, DDX42, DYNLT4, IL40, SLC1A4, MPC2, BIVM, PTTG1IP, DENND4B, EPHB2, ZZEF1, GPR65, OGDH,
TRIR, TSPAN4, ZNF595, HLA-A, UBAC2, SMUG1, ARF1, ADAM1B, AS3MT, WDFY2, TUBA4A, SP6, EVPL, TIMM29, TMEM260, SLC41A3, F2RL2, TPM4, NEK4, CRAMP1, SSR4, RAB25, TMEM14A, DNAJC17, LSM2,
SPATA6, SLC25A16, DEF6, SMN1, TRIM35, POMT2, GEMIN6, POP7, SERPINB2, NOL12, PRPF6, OTUD5, DESI2, ACO2, MRPL38, BYSL, VAV1, XPO1, HYPK, MSH6, WIPI2, PAF1, MAP3K2, CELSR2, TRMT10A,
PDCL3, CALML5, CD244, TMEM33, ING4, ALG8, NUDT5, TBL1XR1, ATP6V1G2, ADD3, OIT3, SLC33A2, MOCS1, UBE2J2, PIK3C3, MTRF1L, PSMD2, SSB, ADAT2, CREB1, CXCL2, CXorf65, CSF2RA, PF4, EXOC8,
AGK, IFT38, DGCR6, LPO, FUBP3, ARHGAP15, POMP, TMEM258, GGT5, RAB6A, SLC15A3, PPP1R14B, NFKBIL1, RACK1, PPM1G, SLC68A1, ZBTB21, AUP1, NCKAP1L, FCRLB, CDK11B, SULT6B1, BCO2, CCT3, PIN1,
TUT7, SEPTIN2, MIR345, RSL24D1, MYL4, CASP3, GPX1, ZNF512, ACTN1, RAB3GAP2, CCT7, SYCN, TUBB6, B3GALNT2, CDC42SE1, ZYX, ERMARD, RHOBTB1, FASTKD4, TMCO6, ING1, WDR46, METTL8, TKT, MRPL44,
NLK, UBR4, LSM4, URM1, SGIP1, UBE2F, ZNF420, PPP1CA, SRSF5, GFER, CASP2, CIAO2A, C1orf74, SERBP1, PIM3, KIFAP3, SH3GL1, ZNF462, GCC2, IGSF8, DYNLT2B, MYLIP, JUN, CDK10, PYROXD2,
DYNLT1, SH3BP5L, KLRK1, NUCLEOLIN, RNF121, KRT8, LHX5, VPS35L, PSMD13, PAFAH2, IER3, CCDC28B, C18orf32, GAS2L3, IL18RAP, ORAI2, EML4, CPSF3, SLC27A3, TNFSF14, DDIT3, CNOT8, CCDC93, DYNC1I2, TLCD4,
GALR3, MATN1, MIR23A, NUFIP1, PGGHG, CCDC50, WDR5B, HNRNPUL2, TNIP3, TMEM86A, ZFYVE9, CCDC87, NIFK, PPP1R21, FMC1, ARHGAP1, METTL17, RPL4, EDC4, SSBP1, ADCY6, IL12A, EIF1AD, ATP2A3, MCM3AP,
VPS52, CAPZA2, SLC34A3, TP53, ARHGAP28, ZFC3H1, POGZ, PARP16, CDNF, C8orf82, OR2V1, TMEM43, HEMK2, TANK, ZNF444, SPRED2, NRDC, XIAP, TAX1BP1, CENPO, RPS21, ATG101, MLX, FAM53B, AGBL5,
SSH2, VPS72, NOL8, GIMAP6, RPL36, SCAF1, SDCCAG8, ARHGEF17, RPS9, HLA-DOA, KBTBD4, SUGCT, UGT1A6, CHMP1A, HSBP1, XPO5, S100A10, NDUFB5, MRPL24, VPS4A, ARHGAP45, TXNL4A, ZKSCAN1, PTAFR, DVL2,
ELOVL6, HIGD2A, GYS1, FBXO28, ACTN4, AXL, GPATCH4, KDM5A, TPD52L2, KIN, AKR1B10, MS4A15, SLC35F5, IMPDH2, INTS12, FNDC4, TIMM17B, CAMKMT, DNAJA3, ANO8, ABCA5, DNAJA1, SLC43A2, TNS1, CENPA,
SFSWAP, PPAN, FBXL4, ZNF655, PTP4A2, TRMT10B, ZNF184, TMEM123, FILIP1, FOXN2, CCL4, ZKSCAN5, DARS2, MXRA8, AP4M1, TIFAB, KLHDC3, SLC37A2, SNX3, PAN3, WDR36, CASP7, ST7L, S1PR4, P2RX1,
BLOC1S6, DNAAF10, PTGDS, THOP1, CD48, LRRC41, PRKD2, DCLRE1A, BBS10, DPH7, OR6K2, ARHGEF2, CXCR3, PAK1IP1, PRKCSH, DRC8, CD151, ENY2, ZMYM6, SHLD1, B4GALT7, SLC17A4, TNNT1, NADK, GRPEL1,
PITPNB, KIF9, NDUFS7, SLC4A1AP, DBNL, ARPC4, SNORD35B, UROS, IMP3, PFDN2, OGFR, RSPH1, MYO1C, LRP10, SPTBN4, NR1H3, HARBI1, H2BC4, ZNF324, LYSET, SREK1IP1, PPP1R10, MUM1, CELA1, USP18,
E2F8, TIMM8B, LRRIQ3, USP40, SPTBN1, PKIG, TMBIM4, SMG9, MYL6B, VPS45, RARA, IER3IP1, GOLGA3, VMA22, SPNS1, TSSC4, ADAMTS13, SLC44A3, CAPRIN1, GPR84, COASY, MAGIX, SLFN12, NCAPD2, PLSCR1,
MYOM1, IL3RA, SETX, RNF4, ALDH9A1, SMG7, MICAL1, LPCAT2, UFSP2, NFIB, SIT1, SERPINB12, CD84, PSMB3, TONSL, ID3, B3GAT3, PLXNB3, OR10G2, SLAMF9, UBN2, ZNF260, ATRIP, UCP2, GAB2,
ZBTB24, GPSM1, C6orf118, C2orf68, PON2, UBE2T, UTP3, TNFRSF1B, GPATCH2, GSTO2, USP39, CCDC63, TMEM167A, UBXN4, ARID3A, RAB4A, ZNF143, STK16, ARRB1, SSRP1, PTBP1, CIC, PRDX1, KCNU1, CAMTA2,
ATP13A1, HDAC9, CD274, EGR2, ZNF646, MRPL27, TMEM176B, ALG11, MCFD2, KLHDC10, RAD9A, HCLS1, TSC22D4, RPS19, RBM45, CSF3R, DNAAF1, TM9SF4, PRMT9, WDR55, CCT4, TMEM106B, CSF2RB, ANKMY2, UBAP2,
SS18L2, COMMD7, TFR2, NCF4, CDT1, TOGARAM1, GGNBP1, ISG20, TOP3B, FUCA1, ADD1, EXTL2, ARRB2, ELP6, PRF1, OARD1, TMUB2, H3C6, ISCU, PPDPF, CANX, ADCK2, CEP95, MTMR4, PRKCE,
RANBP2, PHB1, FTH1, TIPARP, THADA, IGFBP4, RPS14, HARS2, GRK6, MRPL21, H2BC6, SMG1, RAB26, CEP192, MPLKIP, TGS1, ITPRIPL1, RRM1, TYMP, CLEC6A, CLTA, AP1M1, ARHGEF4, ELK1, DDX55,
DAZAP1, FAM111A, PLA2G15, MYO1F, CCDC174, CNBD2, EIF2S1, WDR76, CNOT9, AP1G1, UNC50, SSR2, EEF1G, CREB3, MTA3, ZNF830, TICAM1, OSBPL5, SERINC5, OGFOD1, LAPTM4A, COX5B, TMEM161B, SFXN3, DHRS7B,
ANTKMT, UFD1, PRORP, KIZ, RAB5IF, NDUFAF7, IFNGR2, MPO, NKG7, DCPS, EIF3F, ANAPC7, DNAJC5, HLA-DOB, MTOR, RTTN, F2RL3, CYB5R4, OSBPL3, RELCH, KMT5A, TECR, ANKRD63, H3C1, ATR,
DCAF6, TP53RK, XKR7, DNAJC11, ZNRF4, E2F4, MEA1, STIP1, F10, RSBN1, CRTC2, C11orf97, MRPL58, SFPQ, NOP58, MON1B, TNKS2, FAHD1, KLC4, TMEM176A, ETFB, MIR202, CTSE, PSMD1, PATL2,
BTBD9, LRRC61, PARP9, OCRL, TAP2, EMILIN1, CMAS, CMTM6, C16orf54, CHURC1, NBR1, XCR1, MINK1, CISD3, NDUFA10, CIAO2B, MYO1H, ADGRG1, BTBD19, MAP3K7, MIR423, IPPK, ITPR3, TMEM41A, PPP6R1,
SLC43A3, MAP2K2, CALR, AKAP13, STX1B, MRPS10, CFL1, RTEL1, MYPOP, SEPTIN9, MED20, STIM2, SCRN3, PTGS2, NUP214, RPL21, TBC1D10C, RPL8, ARMC7, GBX1, RPS27, CD180, NCEH1, CENPL, SUCNR1,
CHAF1A, UBA3, PTDSS1, SLC18A1, RAB29, RNF20, GLRX2, C6orf120, COQ3, DERA, UBE2M, MIR142, SUPT3H, RAF1, TNFRSF21, USP37, IRGQ, RPS6KL1, SHC1, CIPC, TTLL1, TIMM10, PIH1D2, ARL6IP1, GRK4,
DEPDC1B, DMWD, MOB4, PATZ1, RAB1A, UQCC3, PTGR3, GTSE1, SSC4D, GPX4, PNN, SEC14L1, TGFBR1, HPS5, ZNF22, ABLIM2, PAICS, RIMBP3, SLC23A2, SH2D1B, TOR4A, RPP14, STAT6, RNU11, SYS1,
PTGR2, HRH2, ERLIN2, NR1H4, EEF1B2, SYK, DCP1A, RAB2A, H2BC12, PIGC, OXNAD1, NDUFA6, APOE, DBT, NEMP1, ATF4, BABAM1, SLC29A1, NDUFV2, MNT, CERT1, DNAI4, ORMDL3, TNFRSF13B, FBXW2,
PCSK4, PER3, DPP8, AKT1S1, TM9SF1, COPG1, CHCHD5, ODF4, C11orf58, PICALM, TRAPPC8, ZNF638, STX1A, SUMF2, IFNAR1, INTS9, SDF2, CCDC126, CAPN10, HM13, ITPRID2, CATSPERG, ZPR1, FRS2, HSD3B7,
D2HGDH, PHKG2, NPRL2, PLEKHA4, MUC1, WASF2, PLCG1, ATG16L1, GIMAP1, ZNF609, SRSF4, THAP12, SIK3, NAA35, EXOSC4, RDH10, RPL41, TMEM39A, EVI2A, ARPC2, SLC6A12, LYN, ZBTB8A, NMB, ATP13A2,
SNRNP200, THTPA, SNRPD1, ATP13A3, ATP6V1F, RIC8B, LYRM2, OBSCN, SLC6A6, TYW2, MRPL16, HS1BP3, C5orf34, TNIK, GAL3ST2, SLC66A2, SRP9, PALLD, GFI1B, KLHDC2, DROSHA, ZNF512B, NWD1, PCNA, TBC1D22B,
ZNF317, CCNT2, SCO1, STK11IP, IMPACT, ENPP5, AP2A2, CSNK2B, PRR13, CREG1, WDR11, EIF4EBP1, SLC18A2, DAPK3, H1-2, OPTC, SPG7, SLC27A2, RNF41, TBC1D10B, RGS14, CXXC4, NEAT1, UNK, LAMTOR4,
ACAD11, EHD1, SREBF2, SYPL1, EGFL7, CABCOCO1, NDUFB6, TTF1, GDAP2, HNRNPF, ABHD13, AFMID, ITM2C, PPP2R1A, MGA, MKS1, TSPYL1, ELMO1, NAA50, GANC, RBM12B, RNF8, TIMM10B, C19orf38, ZFP28,
IRF1, NFKBID, LZIC, SPAG1, TEDC1, UFSP1, KCTD20, SNORD49B, NUDT13, RBBP5, WDR24, DDI1, CTDSPL, TMBIM6, GINS3, ANKRD9, ZSCAN26, H2BP2, OSGEPL1, PODNL1, NCAPD3, GTF2E2, WDR75, FNBP4, NSFL1C,
YTHDF3, APOBR, SACK1F, ARHGEF3, MGST2, TAC4, SLC35G6, RBM33, ASTL, NAT14, IFIT2, DHPS, BEST1, INSIG1, SLC25A20, MAPK12, DNTT, TUT1, RMDN1, RPL38, TRIM8, BCAT2, PPIL4, BTRC, TXNDC12,
FARSA, GRAP, CABP1, THAP6, DCLRE1B, EYA2, ASB1, NDUFA7, ZFPM1, GLB1, RAMP2, TOMM22, CDH24, WWC1, ADGRE4P, ILF2, MOCS3, UBL7, FAM120B, FAM168A, COA4, OCIAD1, PEX6, BMP8A, MYL12B,
CKS2, NAA38, HIGD1A, OR4E2, RAD51, LYL1, TNNI2, ABHD3, SH3BP1, TRPV2, KDM5C, YTHDC1, HES6, RNF167, SELENOK, SCUBE1, CLEC1A, CITED2, ARPC5, CCDC59, FAM149B1, DCTPP1, MICOS13, TAOK3, ARID5A,
TUBB2A, CCR10, AP4E1, SIGLEC5, RIOK1, ZNF606, RAD1, EDEM3, SP140, GPSM3, TRIM16, TPRG1L, WDR5, PLEKHB2, AHDC1, MCL1, PTPA, GNAI2, KLF2, ANKRD16, LPAR5, ADAMTS10, MARF1, IRAG2, STOML1,
QARS, SLAMF1, SANBR, RFC3, DDX39B, RBP2, UBA7, MCPH1, ATIC, TXNL4B, ANKRD36, MIR7-2, RRP15, RNASE4, TREML2, CAPN5, CD74, GRAMD1A, CXXC1, ZFP62, JAG2, DOHH, SURF2, DPM2, FBXO22,
PTMA, ZCCHC7, TUBB4A, UBE2R2, ACKR4, PSAT1, PPA2, C1orf50, RWDD2B, YPEL3, FANCI, TMSB10, RAPGEF6, MRPS35, GATB, MIR146B, RPL6, PRTN3, ZNF274, TBC1D30, RPL37, USP8, C17orf58, CHST11, MRPL1,
TM6SF1, SMCR8, UNC13A, XRN2, BRMS1L, MTMR6, SPSB4, CSRP1, FKBP1A, OGT, ERCC3, ZPBP2, USP48, PDE10A, SLC35B4, LRRFIP1, SF3B6, BRME1, DLG4, MIR33A, AHSA1, PLEK, SLC35B2, VPS50, RNF166,
TRIP10, SPPL2B, ZEB2, POLR1G, H3C8, MRPS18A, MTCH2, ACBD6, TMEM154, LAMTOR1, RELT, NFKBIE, ALDH8A1, DMAC1, CISH, SPRTN, GPX2, PI16, CENPN, HDDC2, IFT56, TRAPPC1, PLSCR2, MCTS2, RHOQ,
LBH, SRFBP1, PHB2, EXD2, GON4L, PRKDC, EGLN2, CILK1, BIRC6, SCAMP4, DYNLT2, AP1G2, RABIF, AACS, MTF2, FBXL2, TMEM198, SLFN5, RDH13, SIKE1, CUL7, PNISR, SCAMP3, SNHG3, CNRIP1,
NGRN, C11orf71, ATP5F1D, ADAMTS6, TLR4, GRM6, DLEC1, APBB3, THUMPD3, H4C3, RPL10A, TNF, MAPK8, IFT46, S100A4, ARHGAP30, MAP4K1, GPAA1, RPL5, SLAMF7, CLEC16A, WDR18, PRPF4, SLC22A8, NUFIP2,
LPIN2, ZSCAN10, DUS3L, RAB44, ANKRA2, IER2, ANKRD44, FBXW11, TXNDC2, PSMC2, ACTB, NUP50, PLAUR, TMEM121, TRMT1, ACP2, HLA-DMB, NLRP3, NCF2, TMEM203, NOMO1, PGAM2, RUVBL1, UQCC4, PI4K2A,
CTTNBP2NL, PKD2L2, RFX7, GBX2, EZH1, NFKB2, MRI1, PPIF, RNASEL, HCFC2, TMEM219, ARB2A, YIPF3, COX20, HGSNAT, GPN2, SNX17, PFDN5, GBA1, TNK1, PRRG2, WDR48, PKDCC, RAE1, P2RY14,
FLOT1, KRR1, TNFRSF11B, HDGFL2, AMACR, ANKRD54, SRP54, PRAMEF8, BTBD18, U2AF1L4, MCEE, CCND3, CCNDBP1, SLC9D1, RASGRP4, VDAC1, ISL2, CUL4A, ARID3B, ZNF263, AKAP8L, CRIPT, H1-3, SEPTIN8, CTDNEP1,
SASH3, HSPB9, RIPOR1, GORAB, LUC7L, SKIC3, TXNIP, LPP, AMZ2, DENND2D, GALE, TNFRSF12A, MAPK1, PKM, ASIC4, SOX5, ADCY7, TSR3, NUB1, SLC36A2, SCYL3, NAGK, MRPL12, SLC25A41, SAA3P,
HAVCR2, MRPS34, MALSU1, LYSMD1, ABRAXAS2, AGPAT5, FEM1A, SMARCA2, PEX11B, FAM76B, MYO19, RAVER1, CLEC5A, FANCL, SNORD87, SMIM11, POFUT2, ICA1, MBD2, B9D2, PAIP2, HTR2A, BTNL2, ZNF667, PDCD11,
WNT6, DORIP1, OSBPL7, AIM2, MAPK14, STAT5A, ZNF235, DDX5, TARBP2, STK25, FBXO10, TRMT44, F8A1, CHORDC1, SF3B5, PIP4P2, RCN3, SLC14A2, TMEM273, ARL11, FKBP8, USF1, ARID1B, SF3A2, EIF3J,
NPTN, INTS4, CXCR2, DTX2, H1-5, ZNF605, LRRC47, MAP1S, MYD88, STX16, H1-4, DALRD3, PPP1R9B, SAP18, ZNF705A, GAS5, UBXN1, MED4, FKBPL, BACH1, MTIF2, COX14, EFCAB7, CEP83, SFR1,
CDHR4, CMTM3, PARS2, ZNF180, PLD4, ZSCAN12, TMEM223, SH2D3C, CYB561A3, SCML4, ARRDC5, MRGBP, PSMA2, PRPF31, ACBD7, P2RX7, ZFAND3, TRIM69, UCHL5, CENPU, TRIM26, UBE2Q1, RPL18, ADAM1A, NOSIP,
PLOD3, R3HDM1, STK35, GLRX5, COMMD5, ZBTB7A, GPATCH3, C2CD3, BANP, ZNF865, ELAC2, KPNA1, DTWD1, H4C9, SUPT4H1, CRLF2, PFN1, DNAJB2, EAF1, BLVRB, ZNF207, SLC25A10, PTPRN, UBE2L6, MRPL30,
ATP1A3, STK40, SLC1A7, GTPBP3, POP5, BAX, DRG2, LIPT2, MYG1, ABHD4, SLC52A1, SIRPA, INPP5D, LPXN, MFF, FYN, TREML1, GDI2, OSCAR, LILRB4, B4GALT5, PCLAF, DNM2, CYP27A1, CLEC4A,
OASL, PPP1R18, AOX1, RNASET2, NOM1, TAB1, YIPF4, KHDC4, CZIB, PTS, ZNF790, H2BC8, DCLRE1C, GNL2, SRSF1, BBS9, PPP1R16B, DNAJB12, TMED10, GP1BA, CERS4, SLC25A51, ATF6, TMEM185B, LOC102288414,
CD52, PISD, SAPCD1, MUC13, DDX46, ICAM1, ZNF565, DELE1, ANAPC13, ABCG8, FERRY3, RAB5C, PYROXD1, ARHGAP39, ZNF665, GPBP1L1, CCNC, VAV3, USPL1, GET1, RAN, DDX11, RAB18, RALGAPA1, ARMC9,
ZGRF1, TRMT112, KIAA0232, LAPTM4B, RNASE6, POLQ, C18ORF21, PTEN, YJU2, OCLN, AP3S1, SERTAD1, SLC26A11, ARFGAP2, RAB43, TMEM38A, SNORA24, TPRKB, DR1, THOC1, SCAMP5, ITGB2, LSM1, VMP1, RPL37A,
MRPS31, MIER2, ZNF761, GBP4, ITPKB, SASS6, NKTR, SF3A3, PACC1, NOL10, TSLIG3B, TUBA8, FCF1, ESRP2, BTG4, C11orf24, NOA1, ZBTB37, PRSS16, VPS16, TES, TBCK, CXXC5, TGM2, ZFP1,
YIF1B, PIK3IP1, KIAA0513, NAA80, MOSPD3, SLC9A1, CCDC142, LTO1, CFAP70, KIAA0319L, CCPG1, ANGEL2, ZNF639, CPT2, LILRB3, PEF1, GTF2H3, RNASEK, CSTF2T, UQCRC1, NOD1, KAT8, PPP1R35, MSN, NUPR1,
DPEP2, PPID, ANKHD1, FGFR1OP2, KRCC1, SHOC2, C1orf35, RNF180, ATG2A, SENP7, TBP, CASK, UBB, NSUN2, BABAM2, ABL1, ERCC6L2, TSSK6, GTF2H4, PTGS1, CBR4, IFIH1, TATDN2, NT5C2, RPL28,
NSUN5, CNST, OTUD4, TMC8, NGDN, TMEM59, CLEC10A, PARVG, KIFC2

Gene list: FLI1-20887958-HPC-7-MOUSE
Study: PMID:20887958
